Gene list: Rathke Cleft Cysts
Species: Homo sapiens
Database: Harmonizome dataset DisGeNET Gene-Disease Associations
Link: https://www.disgenet.org/browser/0/1/0/C0752244
Set type: disease
Association: gene-disease associations curated from genetic association studies
Measurement: genetic association by data aggregation from genome-wide association and other genetic association studies

Genes (7):
BRAF EPCAM CTNNB1 POMC NKX2-1 LIF CLDN1
